Organism: Homo sapiens
Source: DisGeNET, all sources
Class: Neoplastic Process

Score 0.3 or more (2):
- ADH1B (alcohol dehydrogenase 1B (class I), beta polypeptide)
- ADH7 (alcohol dehydrogenase 7 (class IV), mu or sigma polypeptide)

Score below 0.1, mostly text-mined (47):
- TP53 (tumor protein p53)
- NAT2 (N-acetyltransferase 2)
- BIRC5 (baculoviral IAP repeat containing 5)
- CDH1 (cadherin 1)
- RB1 (RB transcriptional corepressor 1)
- STAT3 (signal transducer and activator of transcription 3)
- NAT1 (N-acetyltransferase 1)
- ADH1C (alcohol dehydrogenase 1C (class I), gamma polypeptide)
- ANXA1 (annexin A1)
- CCND1 (cyclin D1)
- BMI1 (BMI1 proto-oncogene, polycomb ring finger)
- BSG (basigin (Ok blood group))
- CA9 (carbonic anhydrase 9)
- CAV1 (caveolin 1)
- ENTPD5 (ectonucleoside triphosphate diphosphohydrolase 5)
- CD44 (CD44 molecule (IN blood group))
- MAP3K8 (mitogen-activated protein kinase kinase kinase 8)
- CSE1L (chromosome segregation 1 like)
- CTNNB1 (catenin beta 1)
- EPHX1 (epoxide hydrolase 1)
- ERBB2 (erb-b2 receptor tyrosine kinase 2)
- FGF3 (fibroblast growth factor 3)
- GSTM1 (glutathione S-transferase mu 1)
- CXCL8 (C-X-C motif chemokine ligand 8)
- MGST1 (microsomal glutathione S-transferase 1)
- MLH1 (mutL homolog 1)
- NBN (nibrin)
- PTGS2 (prostaglandin-endoperoxide synthase 2)
- S100A8 (S100 calcium binding protein A8)
- SHMT1 (serine hydroxymethyltransferase 1)
- SULT1E1 (sulfotransferase family 1E member 1)
- STK11 (serine/threonine kinase 11)
- TERT (telomerase reverse transcriptase)
- XRCC1 (X-ray repair cross complementing 1)
- ZAP70 (zeta chain of T cell receptor associated protein kinase 70)
- DEK (DEK proto-oncogene)
- CLLS2 (Disrupted in B-cell neoplasia)
- CHAF1B (chromatin assembly factor 1 subunit B)
- PROM1 (prominin 1)
- CNOT8 (CCR4-NOT transcription complex subunit 8)
- CHAF1A (chromatin assembly factor 1 subunit A)
- CAPN10 (calpain 10)
- CNOT7 (CCR4-NOT transcription complex subunit 7)
- ING3 (inhibitor of growth family member 3)
- INTS2 (integrator complex subunit 2)
- MIR373 (microRNA 373)
- COMMD3-BMI1 (COMMD3-BMI1 readthrough)

Disease: Laryngeal neoplasm
UMLS: C0023055
